Organism: Homo sapiens
Source: Harmonizome dataset NURSA Protein Complexes
Set type: protein complex
Association: protein-protein complex associations by identification of protein in complex recovered using IP-MS
Measurement: protein complex by immuno-precipitation followed by mass spectrometry

Genes (55):
ACTB, ACTC1, ACTG1, ACTG2, ALDOA, CALM3, CAPRIN1, CCAR1, CCDC88A, CCNA1, DARS1, DDX17, DSG1, EEF1A1, EEF1A2, FKBP15, FRYL, G3BP2, GAPDH, HSP90AA1, HSP90AB1, HSPA1B, HSPA1L, HSPA2, HSPA5,
HSPA6, HSPA8, HSPB1, IARS1, IQGAP1, ISYNA1, KCTD5, LDHA, LMNA, MTCL1, NES, NPM1, NUCLEOLIN, PABPN1, PCMT1, PGAM1, PKM, PTBP2, RFC4, RIF1, RUVBL2, SMARCC2, TOP2A, TUBA1C, TUBA3E,
TUBA4A, TUBB, TUBB2A, TUBB4B, TUBB6

Gene set: BL7116 (MYCBP2)
